Organism: Homo sapiens
Source: Enrichr library OMIM Expanded
Set type: genes associated with a disease
Resource: http://www.omim.org/downloads

Genes (86):
ADCY1, ADCY2, ADCY5, ADORA2A, ADRB2, AHR, AIP, AKAP13, APC, ARHGEF4, ARNT, AXIN2, BUB1, CAV1, CAV3, CCND1, CDK1, CDX2, CEBPA, CGA, CREB1, CREBBP, CRHR1, CSNK2A1, CSNK2A2,
CTBP1, CTNNB1, CXCR2, DRD1, DRD2, EGFR, EP300, FOS, FUS, GIPC1, GNAI2, GNAQ, GNAS, GPR143, GTF2B, HDAC2, HMGA2, HNF1A, HNF1B, HNF4A, HSP90AA1, IGF1R, IQGAP1, JAK1, JAK2,
KPNA2, LHB, LHCGR, MC1R, MEN1, MITF, NCOR2, NFKB1, NHERF1, NR2F1, OASD, OCA2, OPRD1, PIK3R1, PLAG1, POU2F1, PPARA, PPP2CA, PRKACA, PTGIR, PTK2, PTPN13, PTPRK, PTPRU, RELA,
RGS18, SLC45A2, SMAD1, STAT3, TFAP2A, THRA, TSHB, TSHR, TYR, TYRP1, VIPR1

Gene list: albinism
